# congenital generalized lipodystrophy type 4

Organism: Homo sapiens
Source: Rat Genome Database disease ontology annotations
Evidence codes: EXP inferred from experiment; IAGP association of genotype and phenotype; ISS sequence or structural similarity

A congenital generalized lipodystrophy that has material basis in an autosomal recessive mutation of CAVIN1 on chromosome 17q21.2.

Genes annotated directly (1):
- CAVIN1 (caveolae associated protein 1): EXP from CTD; IAGP from ClinVar; IAGP from OMIM; 6 more

Identifier: DOID:0111138
Synonyms: Berardinelli-Seip congenital lipodystrophy type 4, with muscular dystrophy; BSCL4; CGL4; GCL4; generalised congenital lipodystrophy type 4; generalised congenital lipodystrophy with myopathy
Parent terms: is a congenital generalized lipodystrophy
